BL327 (RFXAP)
Homo sapiens, Harmonizome dataset NURSA Protein Complexes

Set type: protein complex
Association: protein-protein complex associations by identification of protein in complex recovered using IP-MS
Measurement: protein complex by immuno-precipitation followed by mass spectrometry

Genes (104):
- TRIM21 (tripartite motif containing 21)
- FN1 (fibronectin 1)
- ACTG1 (actin gamma 1)
- EEF1G (eukaryotic translation elongation factor 1 gamma)
- GTF2IRD1 (GTF2I repeat domain containing 1)
- HSP90AA1 (heat shock protein 90 alpha family class A member 1)
- HNRNPU (heterogeneous nuclear ribonucleoprotein U)
- PARP1 (poly(ADP-ribose) polymerase 1)
- UBA1 (ubiquitin like modifier activating enzyme 1)
- TOP2B (DNA topoisomerase II beta)
- C4B (complement C4B (Chido/Rodgers blood group))
- FHL3 (four and a half LIM domains 3)
- EIF4A3 (eukaryotic translation initiation factor 4A3)
- TUBB7P (tubulin beta 7 pseudogene)
- PRKDC (protein kinase, DNA-activated, catalytic subunit)
- LMNA (lamin A/C)
- DSP (desmoplakin)
- MROH7 (maestro heat like repeat family member 7)
- RFX5 (regulatory factor X5)
- CCAR2 (cell cycle and apoptosis regulator 2)
- MAD1L1 (mitotic arrest deficient 1 like 1)
- HSPA1B (heat shock protein family A (Hsp70) member 1B)
- PCBP2 (poly(rC) binding protein 2)
- TPI1 (triosephosphate isomerase 1)
- KIF22 (kinesin family member 22)
- LOC100130507
- HSPA6 (heat shock protein family A (Hsp70) member 6)
- RANGAP1 (Ran GTPase activating protein 1)
- TUBA3E (tubulin alpha 3e)
- TUBB2A (tubulin beta 2A class IIa)
- EZR (ezrin)
- IMPDH2 (inosine monophosphate dehydrogenase 2)
- RFC5 (replication factor C subunit 5)
- TUBB (tubulin beta class I)
- RFXAP (regulatory factor X associated protein)
- PCBP1 (poly(rC) binding protein 1)
- RUVBL1 (RuvB like AAA ATPase 1)
- UTP18 (UTP18 small subunit processome component)
- GAPDH (glyceraldehyde-3-phosphate dehydrogenase)
- DDX17 (DEAD-box helicase 17)
- HSPA2 (heat shock protein family A (Hsp70) member 2)
- RBBP7 (RB binding protein 7, chromatin remodeling factor)
- RFC1 (replication factor C subunit 1)
- TUBA4A (tubulin alpha 4a)
- NUP35 (nucleoporin 35)
- TOP2A (DNA topoisomerase II alpha)
- GCN1 (GCN1 activator of EIF2AK4)
- RAD50 (RAD50 double strand break repair protein)
- FUBP1 (far upstream element binding protein 1)
- TUBB4B (tubulin beta 4B class IVb)
- NDRG1 (N-myc downstream regulated 1)
- CCT7 (chaperonin containing TCP1 subunit 7)
- MATR3 (matrin 3)
- RUVBL2 (RuvB like AAA ATPase 2)
- GPI (glucose-6-phosphate isomerase)
- GTF2I (general transcription factor IIi)
- KIFC1 (kinesin family member C1)
- SMC3 (structural maintenance of chromosomes 3)
- RPLP0 (ribosomal protein lateral stalk subunit P0)
- RFC3 (replication factor C subunit 3)
- ALYREF (Aly/REF export factor)
- DNM2 (dynamin 2)
- NACC1 (nucleus accumbens associated 1)
- POLR1E (RNA polymerase I subunit E)
- TUBB6 (tubulin beta 6 class V)
- DDX21 (DExD-box helicase 21)
- HSP90AB1 (heat shock protein 90 alpha family class B member 1)
- MEF2D (myocyte enhancer factor 2D)
- DDX47 (DEAD-box helicase 47)
- API5 (apoptosis inhibitor 5)
- TUBA1C (tubulin alpha 1c)
- TAF6 (TATA-box binding protein associated factor 6)
- HSPA1L (heat shock protein family A (Hsp70) member 1 like)
- HNRNPK (heterogeneous nuclear ribonucleoprotein K)
- DDX39A (DExD-box helicase 39A)
- NPM1 (nucleophosmin 1)
- DDX3Y (DEAD-box helicase 3 Y-linked)
- PTBP1 (polypyrimidine tract binding protein 1)
- TOP1 (DNA topoisomerase I)
- LDHA (lactate dehydrogenase A)
- MAP1B (microtubule associated protein 1B)
- MKI67 (marker of proliferation Ki-67)
- U2AF1 (U2 small nuclear RNA auxiliary factor 1)
- ACTL6A (actin like 6A)
- CDC5L (cell division cycle 5 like)
- SEPTIN2 (septin 2)
- EEF1A2 (eukaryotic translation elongation factor 1 alpha 2)
- TARDBP (TAR DNA binding protein)
- RPA1 (replication protein A1)
- CLASP2 (cytoplasmic linker associated protein 2)
- PRPF19 (pre-mRNA processing factor 19)
- HSPA5 (heat shock protein family A (Hsp70) member 5)
- PSPC1 (paraspeckle component 1)
- HCFC1 (host cell factor C1)
- PDCD10 (programmed cell death 10)
- RPRD2 (regulation of nuclear pre-mRNA domain containing 2)
- POLR3C (RNA polymerase III subunit C)
- KIAA0513 (KIAA0513)
- SEPTIN9 (septin 9)
- DEK (DEK proto-oncogene)
- ACTG2 (actin gamma 2, smooth muscle)
- EEF1A1 (eukaryotic translation elongation factor 1 alpha 1)
- NUMA1 (nuclear mitotic apparatus protein 1)
- HSPA8 (heat shock protein family A (Hsp70) member 8)
